Organism: Homo sapiens
Source: Harmonizome dataset GDSC Cell Line Gene Expression Profiles
Set type: cell line
Association: gene-cell line associations by differential expression of gene across cell lines
Measurement: gene expression by microarray

High expression (929):
BTBD8, NRL, MAK, CPLX3, CPNE6, PIDD1, SLC17A7, KCNJ4, RCVRN, CHRNA10, RGS11, ROM1, PRB4, ATP1B2, PIWIL2, ABCG4, SLC6A5, DGCR5, GNB3, KLC2, ATP1A3, SPTBN5, CSPG5, CACYBP, HAO1,
MIER2, ETNK2, PTOV1, MAST1, TNPO1, ZFTRAF1, PCBP4, KLHDC8A, UBB, CIC, KLHL26, XRCC3, RECQL4, H2BC13, DUSP8, CELSR3, CLSTN3, PPEF1, PITPNA, BAD, MUC8, POU3F3, CATR1, LFNG, PRDX2,
CLASRP, FHIP2B, SRRT, MAPK8IP2, NSD3, SAFB2, CCDC106, PPFIA3, SNX27, SHC2, PTP4A3, CACNA1F, KATNIP, TAS2R14, CDH22, XAB2, NCAPH2, RS1, C1QA, PDC, AIPL1, ARR3, NRTN, KCNB1, GNA11,
UNC119, MTA1, TBCA, LRFN3, SST, GNB5, BRF1, PLPPR4, NOS1AP, ACTL6B, RPE65, MATN4, CNTNAP2, ZNF440, CDHR1, CLK2, DUSP26, STRN4, BRSK2, TRAF5, MUM1, CORIN, TRIM28, MYH13, RBBP5,
SLC8A2, GTF2IRD1, ZNF444, SLC22A17, LYZL6, SF3A2, RUNX2, LRRN2, COPG2, CDT1, MPP2, KDM4B, PYY2, FSD1, CHERP, DKFZP434A062, HSP90AA1, SIX6, LIN7B, ARHGDIG, UNC13A, AFDN, SNRNP70, CCDC14, CHD5,
SMG7, RPS20, ADGRL1, DNM1, RPS21, JPH3, FLJ22184, CACNA1I, APC2, PRAMEF5, BRD4, TECR, SYP, ZNF609, GABRD, MATK, GARNL3, HIF3A, NOL10, MARK4, NRIP2, CDK11A, CRX, R3HCC1, SLC1A2,
BAHD1, ENO2, VPS53, JUND, DIP2A, CACNA1G, TCF15, ARHGAP33, TAF1C, TRAF2, ADRB1, NR2E3, GDPD5, CYP3A43, DNAI1, GNAZ, GNGT1, CRHR2, GUCY2D, IMPG2, NISCH, FOXL1, OR2F2, PIN1, REC8,
BAZ1B, ARVCF, CACNB1, PDX1, HSPB1, MED16, TAOK2, ZXDB, IPO9, PIP5K1C, ACD, SCAMP5, MAU2, DLG4, H3-4, G6PC2, NOS2, NRXN2, NOVA2, ZNF574, IL36A, SLC17A4, CPSF1, ZNF451, NPAS1,
THBS4, PRSS50, MT3, SLC25A16, CRYBB1, SLC12A5, AP3M2, RABGAP1L, FCGR3B, ZPBP, CROCC, RPS15, GTPBP3, CENPT, DLEC1, HPCA, YJU2B, RPS11, NKX3-2, MTFR1, TSPAN9, LAPTM4B, NECAB3, PAQR4, IGLC2,
RPRD2, FGF23, RUSC1, GADD45G, RTN2, PKD1, TEX13A, SIGLEC9, PDPK1, PNKP, FZR1, ZNF358, ZNF446, CDK5R2, ZNF324, IRF2BP1, PNLIP, DENND4B, NXPH4, ZNF324B, GNB1L, GKN1, LMO1, CSNK1G2, TMCC2,
UBTD1, KREMEN2, CNGB3, ASTN2, ADPRH, HMX1, NPTX2, SLC25A5, GRIK4, EPS15L1, FRMD1, CSHL1, ECSIT, RXRG, RYBP, PABPC1, SERPINI2, RPS4X, RBM8A, TLX1, POLR2A, HAMP, HNRNPUL1, RRH, AP3B2,
LHX3, HHLA2, PPFIA4, ANO2, GAMT, RPS27, APOBEC2, CRTC1, DMC1, GYPB, RHOT2, SUMO2, STAMBPL1, PDE4C, PNLIPRP1, S1PR2, TOB2, SSTR5, KPTN, SCRIB, PPP2R2A, CNGB1, FBXL15, ARSF, ALDOA,
ZNF562, SMG6, CABP2, RANBP3, SGTA, CC2D1A, NEK2, TEX14, SLC26A10P, FANCG, TMEM97, EEF2, DNAJB2, TPH1, PLA2G5, TMEM121, KCNIP4, BCORL1, RAB3A, MCM4, GPR137, SLC25A22, DCLK2, WRAP53, ZNF282,
LLGL1, KCNC1, VDAC3, CDC25A, CRY2, ATN1, KRTAP5-8, NPHS1, OR2F1, KAT6A, FBXW12, EHMT2, SV2A, NT5M, SLC17A2, PPP1R2C, FBXO22, PLA2G4B, LRRC36, CCNE2, NENF, ZNF512B, KAT2A, SETD4, FBXO11,
ABCD4, RAD54L2, PMF1, SPTBN2, MAP3K10, ARHGEF26, PRKACA, TEX11, RPS19, CELF3, ABCC8, HPSE2, ZNF638, SMG7-AS1, P2RY13, ADAM7, NECTIN1, TCF20, INPP5E, KRT12, NKX2-5, PSPC1, FSHR, NEUROG2, NUBP2,
APLP1, PPP1R13B, ARHGEF15, DTNA, SNCB, PITPNM1, IMPDH1, RPL8, TNMD, REG3A, NELFA, KIAA0087, CASR, FBXL6, SGSM2, ADORA1, ITGA2B, ACKR1, OTUD7B, FETUB, ABL2, GPX4, FBL, BTRC, TFR2,
PTPRJ, ZNF142, PRKAR2A, PTPRN, GRK4, ZNF335, CIB2, KHDRBS2, PTENP1, ZNF14, ZNF41, CYLC1, ELOA2, IL1RAPL2, ATP6V0E2, OLFM1, RPS2, DLG5, HHAT, CCNE1, DNAAF1, ESRRB, DBP, SPTBN4, RABGGTA,
ZFPM2, KCNJ5, GNGT2, ZNF133, RRP1, LUZP2, REEP4, IL22, HOXC8, NEURL1, LRP3, LINC02249, RHOT1, RAX, KIF17, TUB, QSER1, GPATCH4, ROBO2, MYF6, APOA4, NECAB2, ZNF507, WASF3, ANKRD40,
ENDOG, KLHL29, SAG, CNGA3, PDE6G, POU2F1, SV2C, BRAF, SMARCA4, KIR2DL2, NUP188, KCNE1, PITPNM3, MT4, COL9A1, ZNF623, H3C1, MTMR9, HSPB6, SPMAP2, ATP2B3, AKT2, GDI1, MED6, MBD3,
RPS15A, ZNF410, DAXX, PKD2L1, CEP350, PCBP3, CNNM4, TMF1, SERGEF, ST6GALNAC5, GPAA1, KCNQ3, AANAT, BRPF1, EEF1A2, SLC35E1, TSPY1, TP73, DHDDS, ELP1, GCGR, SLC38A3, KCNA10, KCNN1, ZFR2,
RPS28, KHSRP, EPB41L5, KCNH6, CAMK2B, MPL, RAB33B, JMJD4, PLEKHH3, MNX1, H3-3A, ZNF426, AMH, PGAP1, HR, ONECUT1, MYT1, B3GALT1, SERPINC1, KLK15, HOXC5, ARHGAP32, RPS5, CPSF4, SLC4A5,
DPF1, HPR, SUPT5H, ALPI, RPL18, TUT1, SF3B4, PPBPP2, MYH15, LPGAT1, SRGAP3, NEUROD4, POLR2I, SOX18, KIR2DL5A, EXOG, SNRPB, LOC441204, DPYSL4, METTL17, SOX12, PTTG2, MYOD1, MOBP, BICD1,
CHRM2, SHPRH, LRRC3, HSPA6, HTR5A, KCNB2, AMPD2, IFNA2, CHRNA4, UBOX5, GPR21, SAA3P, TBCB, FKRP, DNAJB1, IGLC1, DPY19L1P1, PRDM8, CAMK2A, PRMT3, EML2, SARDH, SULT1A3, APOF, HIVEP3,
KDM5C, HNRNPC, BRF2, HTR7P1, SCAF4, ZNF500, E2F1, TNPO2, IL3RA, DICER1, NCAM1, SOX21, CEACAM3, PCDHA2, AURKC, ABCA4, DAB1, ENO3, ATP12A, SV2B, GATAD2A, ZNF221, ANK1, LEFTY1, PCDHGA1,
MED31, HCRTR2, RPL13A, MEIS2, ASIC4, RPL41, GNAO1, CYP46A1, SLC13A1, NACA2, ZNF337, METTL16, SLC9A5, ILF3, PPP2R5B, PRDM9, POLR1B, RPS16, TUBA1A, TAOK1, REEP2, FRMPD1, ZNF136, KIF1B, GRINA,
AQP4, MAZ, OR12D2, MYH11, ABHD8, MSI1, GUCA1A, NCOR2, GPM6A, MAP1S, MVB12B, EMX1, SAE1, DDN, FER1L4, CASKIN2, PIAS4, HBZ, ZC3H7B, RING1, HSD17B14, SSTR2, ART1, GYS1, NELL1,
LHB, SEPTIN4, TLE2, KCNF1, RUNDC3A, STXBP1, PDIA2, ZNF592, GPR162, ULK4, ATP8B1, CYC1, PHF20, NAV1, HEYL, LILRP2, TUBB1, CCL19, LRTOMT, APOA1, KLHL28, RPLP0, WASF1, GATA4, TMPRSS5,
HSPA8, KLHL11, HNRNPA1, USP53, POMT1, EFNB3, ADH1B, RPL37A, TBXA2R, PRKRIP1, AUTS2, IFNA8, UGT2A1, FANCA, SRPK2, MYOT, ZNF428, TNPO3, TPR, DNMT1, MGC12488, ALOX12, INPP5J, SYNPO2L, ADGRB2,
FANCC, L2HGDH, PRL, NFATC2IP, CERS4, XRCC1, PLXDC1, PKD2L2, ABCA2, DRC8, KCNK3, UBXN7, PTGER1, GUCY1B2, CBLN1, MACROD1, DDX54, NXF1, PATZ1, CLCN4, IMPG1, SOX14, GPATCH1, SSX2IP, FXR2,
MAP3K3, FBXO31, GPR45, LCAT, INSRR, TLE6, LEFTY2, TIGD6, DMWD, WNT10B, PLEKHA4, GSTA3, STAB1, ABCA7, CORO2B, P2RX3, ESRRG, DHX30, ZNF205, DCAF1, YY1AP1, SLC28A1, BRD3, GJA10, DTL,
MYH7, CCDC9, TACR2, KRTAP5-9, NR2E1, GDAP1L1, KCNA5, NCLN, U2AF2, KLHL22, HNRNPL, TRPV1, RIBC2, MAPK11, PCDH8, MAST3, CNOT3, ADCK2, CWC25, ATL2, PDLIM7, HSD3B2, PEX5L, MAP3K20, CKMT2,
ZP2, SAMD14, ECEL1, KIAA0408, SF3A1, NGB, CDKN1C, CCDC6, MAPK8IP1, PGF, RUNDC3B, LIN37, ALPK1, KRT24, ZC3H3, JRK, ACSBG2, LMO3, C8G, SLC4A3, GRIP2, BSN, ZNF257, ZNF556, MAGEB4,
TBL1Y, TTR, ZNF212, DVL1, MIP, HSPBP1, KHDRBS1, SSRP1, RPL27A, SCML2, RPL23A, MRPL4, DPEP3, PCDH11X, ACADL, GLRA3, MYO15A, GTF2F1, TBL3, POLD1, SAC3D1, POLR3G, PPP1R9A, ELN, OCEL1,
ZNF34, CADM3, AMBN, KNG1, CRLF1, PADI4, IFT22, EDC4, ICOS, LRRTM2, AREG, CLC, SRRM1, TNNI1, REG1B, EPX, RASL10A, USP11, GIT1, CDADC1, SSBP3, WFDC1, SELENOW, BAZ2B, GNRH1,
ELOVL2, ALOX12B, FOXE3, LTK, MINK1, GTSE1, ZNF674, DPY19L4, POLR1G, ATP5F1D, KCNK12, KCTD17, NLK, RIC3, FKBP4, SRPK3, PRMT7, RNF126, TBC1D22B, XPO6, CASP10, SIPA1L3, POLR2E, EYA3, RANGAP1,
CAPN10, PDCL, GH2, NPHP4, KLRA1P, CHRNG, GPC6, MASP2, HOXC4, P3H3, DCSTAMP, CYP2C9, NUP210, OR11A1, PAFAH1B3, CACNA1C, CFHR5, POU3F1, EZH2, NPR2, LILRB2, DENND2A, PGK2, GABRQ, LZTS3,
ADAMTS8, KDM8, HABP4, ZNF767P, BHMT, IL13, CNTNAP3B, P4HTM, KHK, SLAMF8, ZNF473, ASH1L, HNRNPA3P1, CAMK1G, SYN1, ADAM18, ZNF688, TMEM163, ASB13, RDH8, PSD, EIF3L, ADNP2, SOCS3, TRPC7,
SFTPC, NEUROD2, NSMF, ISYNA1

Low expression (212):
SRBD1, RETSAT, SLC50A1, SNRPB2, ARPC3, USP46, SLC33A1, ATP6V0E1, PIGN, SLC39A7, PSMA5, RALB, COQ9, ERBIN, APPL2, IAPP, DNAJA2, SMG1, CD164, AZI2, IQGAP1, HADHB, SELENOF, PRPF18, PSMB7,
ELF1, CCDC90B, LAMTOR5, NDUFV2, ARHGAP12, ATP6AP2, SLC25A51, SSBP1, LRRC42, TMCO1, MCTS1, RWDD3, CD58, ERGIC2, PWP2, ACTR2, RSRC1, GTF2E1, BCL10, TM9SF2, OSTF1, ORC2, MRPS7, ATG3, STAT3,
VAMP7, SLC4A4, H2BC12L, RNF7, LRRC59, ISCU, STAT1, TMED5, BECN1, STK16, SLC38A2, COPB2, PPP1R7, TUT7, ATF1, SMARCAL1, C1GALT1C1, MRPL16, BIRC2, CHMP1B, LIPA, EIF2S2, TAF9, STIMATE, IRF1,
UFD1, GNG5, EIF2B1, C1D, TXNDC9, HLA-DRB1, MED7, MBIP, ERP44, MAGED1, AIFM1, ANXA11, TP53, ALG8, ACOT13, RNF146, SERINC5, SRPRA, ACSL4, ELP4, TSLIG3A, HSP90B1, BET1, DTWD1, PSMD10,
ZFAND6, RARS1, ITGB1, ARF4, EPM2AIP1, CYP20A1, CTDSP2, ATP5PB, TXNDC5, CTSC, RPP38, MRPL35, PDCD10, AP3B1, MRPL19, DGUOK, BTN2A2, GPN3, SQOR, GNA12, TIMM10B, TMEM123, MAT2B, POMP, GATC,
TXN, SNAPC5, PTRH2, STX4, ANAPC1, EMG1, CCDC47, DNAJC7, RNF141, ZNF557, TRIM21, JAK1, B2M, ABI1, PALS1, RAB11A, ARPC2, PPIP5K2, UNC50, PSMA1, CD2AP, MED21, SCP2, CTSA, PSMD12,
ANXA7, HSPA5, DLG1, BCKDHB, CLINT1, UST, PGPEP1, NUP37, SPTLC1, MLH1, DUSP11, MBD2, ANXA1, SEL1L, PARP4, H1-4, HLA-DMA, OXSM, NDUFA1, AMZ2, REEP5, NMI, MLF1, ADAM10, CEPT1,
CAPZA1, SEC22B, LTBP1, MED28, MMP14, COMMD3, SUCLG2, CLIC1, UBE2L3, SDHB, POP5, SSR1, NOTCH2, SERP1, DDX5, HLA-A, PAFAH2, MRPL3, LAMP3, DPM1, UGP2, ACAD8, SPG11, AATF, SPG21,
ITPRID2, SUOX, STX7, MFSD1, VAMP3, AK2, RIN1, HEXA, TARS1, MTREX, ACBD4, TRIM5

Set: COLO-684
